Organism: Mus musculus
Source: Enrichr library KOMP2 Mouse Phenotypes 2022
Set type: genes associated with a phenotype
Resource: https://www.mousephenotype.org/

Genes (99):
Dbf4 Wdr18 Ap4e1 Prmt1 Grm7 Acbd5 Aspa Cib2 Riiad1 Stk32c Rab18 Rxylt1 Tmem63b Ubn1 Gramd1c Shank2 Adipor2 Kcnj3 Slc41a3 Bach2 Cyp2u1 Clic5 Fkbp6 Orc2 Il15
Wdr6 Gnl1 Tspyl4 Spag17 Csmd3 Itsn1 Shh Nrcam Eef1b2 Elavl4 Vgf Rnf10 Arl6ip1 Hsd17b4 Trpc3 Ptpn20 Pfdn1 Gabra2 Toe1 Sema3f Ngfr Thra Prss2 Fndc4 Mrgbp
Serinc2 Leprotl1 Ube2b Ppm1a Foxred2 Bend6 Nrros Srbd1 Syce1 Pcsk2 Fgf2 Tex29 Igsf11 Adarb2 Atn1 Nptn Hecw1 Ankib1 Npr2 Pycr2 Gbx1 Rpe65 Utp4 DUSP13 Syt8
Btbd2 Yeats2 Ush1c Pak5 Polr1c Frrs1l Abcc5 Prr5 Cad Slitrk1 Tmem256 Sox14 Tmem108 Atg4b Vti1a Lepr Rab15 Elovl6 Tpo Ift74 Wdr47 Ndrg4 Trpm1 Mecom

Set: Limb Grasping (MP:0001513)
